Organism: Homo sapiens
Source: miEAA, miRWalk GO mature

microRNAs (12):
hsa-miR-1-3p hsa-miR-124-3p hsa-miR-218-5p hsa-miR-335-5p hsa-miR-155-5p hsa-let-7a-5p hsa-miR-365a-3p hsa-miR-26a-5p hsa-miR-98-5p hsa-miR-24-3p hsa-miR-192-5p hsa-miR-215-5p

microRNA set: GO0050871 positive regulation of b cell activation
